Cell type: Neuron, Inferior colliculus
Species: Mus musculus
Database: CellMarker 2.0
Cell Ontology: CL:0000540
Papers: Cellular and molecular properties of neural progenitors in the developing mammalian hypothalamus. Nature communications 2020 (PMID 32792525) | The co-chaperone Fkbp8 shapes the acute stress response in the paraventricular nucleus of the hypothalamus of male mice. Molecular psychiatry 2021 (PMID 33649453) | Ectopic expression of Irx3 and Irx5 in the paraventricular nucleus of the hypothalamus contributes to defects in Sim1 haploinsufficiency. Science advances 2021 (PMID 34705510)
Tissue: Inferior colliculus
Condition: normal

Marker genes (23):
- Avp (arginine vasopressin): experiment (PMID 34705510)
- Cartpt (CART prepropeptide): experiment (PMID 34705510)
- Cck (cholecystokinin): experiment (PMID 34705510)
- Crh (corticotropin releasing hormone): experiment (PMID 34705510); review (PMID 33649453)
- Fkbp5 (FK506 binding protein 5): review (PMID 33649453)
- Foxb1 (forkhead box B1): experiment (PMID 34705510)
- Lhx1 (LIM homeobox protein 1): experiment (PMID 34705510)
- Mc4r (melanocortin 4 receptor): experiment (PMID 34705510)
- Mfsd12 (major facilitator superfamily domain containing 12): review (PMID 33649453)
- Nos1 (nitric oxide synthase 1, neuronal): experiment (PMID 34705510)
- Nr2f2 (nuclear receptor subfamily 2, group F, member 2): experiment (PMID 34705510)
- Nts (neurotensin): experiment (PMID 34705510)
- Onecut2 (one cut domain, family member 2): experiment (PMID 34705510)
- Otp (orthopedia homeobox): experiment (PMID 34705510)
- Oxt (oxytocin): experiment (PMID 34705510)
- Pdyn (prodynorphin): experiment (PMID 34705510)
- Pou2f2 (POU domain, class 2, transcription factor 2): experiment (PMID 34705510)
- Pou3f2 (POU domain, class 3, transcription factor 2): experiment (PMID 34705510)
- Rbfox3 (RNA binding protein, fox-1 homolog (C. elegans) 3): reported as NeuN; experiment (PMID 32792525)
- Snap25 (synaptosomal-associated protein 25): experiment (PMID 32792525)
- Syt1 (synaptotagmin I): experiment (PMID 32792525)
- Trh (thyrotropin releasing hormone): experiment (PMID 34705510)
- TUJ1: experiment (PMID 32792525)
